Organism: Mus musculus
Source: MSigDB 2026.2.Mm, Mammalian Phenotype Ontology

Members (18):
- Acvr1 (activin A receptor, type 1)
- Bptf (bromodomain PHD finger transcription factor)
- Cubn (cubilin)
- Dab2 (disabled 2, mitogen-responsive phosphoprotein)
- Elf5 (E74-like factor 5)
- Esrrb (estrogen related receptor, beta)
- Gnpnat1 (glucosamine-phosphate N-acetyltransferase 1)
- Hnf4a (hepatic nuclear factor 4, alpha)
- Hsd17b12 (hydroxysteroid (17-beta) dehydrogenase 12)
- Hsp90b1 (heat shock protein 90, beta (Grp94), member 1)
- Lin9 (lin-9 DREAM MuvB core complex component)
- Mtch2 (mitochondrial carrier 2)
- Nhlrc2 (NHL repeat containing 2)
- Rbm14 (RNA binding motif protein 14)
- Smad2 (SMAD family member 2)
- Snai1 (snail family zinc finger 1)
- Taf13 (TATA-box binding protein associated factor 13)
- Wnt3 (WNT family member 3)

Gene set: MP_ABSENT_CHORION
absence of the outermost extraembryonic membrane
Exact source: MP:0009593
